Transcription factor: TGIF2LX (TGFB induced factor homeobox 2 like X-linked)
Species: Homo sapiens
Database: ChEA3 tissue library, lung
Content: genes co-expressed with the factor in samples of this tissue

Co-expressed genes (300):
UGT2A2, GHRH, RP11-618I10.1, RP11-718L23.1, RETNLB, SRSF1P1, CTD-2134P3.2, KLHL1, MAGEB1, MAGEC1, NXPH1, AKAIN1, ATP6V0CP2, KCNMB2, TMEM207, LGALS14, AMBN, PRL, TRBV23OR9-2, RP11-655G22.2, ZIC3, CLVS2, LINGO2, VN1R11P, RP11-306K13.1,
RP11-419C19.1, MAPK4, SLC13A3, TAGLN3, SSX2, PEX5L, GLYATL3, SYT4, RP11-385J1.3, GRIN3A, ASCL1, LUZP4, MYCL, DDC, RP11-126O22.5, MANEAL, RP11-126O22.1, GSX2, RP11-408A13.2, VN1R12P, RP11-126O22.2, RP11-22C8.1, CLSTN2, PPP1R2P10, MAGEC2,
KCNA1, SLC35D3, ST8SIA3, SEC11C, IGHVII-44-2, UGT2A1, NKAIN2, IGHVIV-44-1, RP11-126O22.6, RP11-126O22.7, CCP110, INA, ELAVL4, GSK3B, RP11-126O22.8, NSG2, ST8SIA5, RP11-402P6.12, TRIM36, KCNH5, OXCT2, CCKBR, OR51A9P, DLX1, ADCY1,
VENTXP5, RP11-560I19.2, DCAF4L2, DLX5, PES1P1, OR56A5, INSM2, SYT1, IMPG1, SSX2B, STMN2, C1QL1, DOK6, ADGRL3, RNF182, SCGB1D2, IGHV3-47, EPHA7, INSM1, PLA2G2E, USP13, SV2B, NLGN1, CAMK2N2, IGHVII-40-1,
NFYAP1, RP1-215K18.4, RP11-274M17.1, RBM46, PPFIA2, C1QL3, GPRC5B, POU3F2, BMP8B, SNAI1P1, PPIE, RIT2, NEURL1, MAP1B, PROSER1, ST18, KCNH8, TRIM67, RP11-126O22.10, LNX1, SCN2A, PKD2L1, MUCL1, HAPLN1, RP11-159H10.4,
OR51C1, NELL1, DTNA, SCG3, RP11-683L23.6, RP11-753E22.3, RP11-126O22.11, OR52E7P, CDH12P2, PKIB, PROX1, CSMD3, AC138969.4, SCGN, TMEM74, TXLNB, RP11-272M24.2, DLL3, MAGEC3, TTBK1, BECN2, KCNH7, KRTAP20-2, ILDR2, TRBV21OR9-2,
NMS, KIF5C, HPCAL4, ONECUT2, AC005588.2, OR51C4P, FRMPD4, SMC2, RP11-115M14.1, SERTM1, STXBP5L, NOL4, MAGEA8, RP11-293G6__B.8, HPRT1P1, SH3GL2, OR52E4, RGS7, USP41P, ROBO1, DNAJC6, SPANXN2, HEPACAM2, CNTNAP4, IGHVII-46-1,
DCLK1, VWA5B2, DLGAP3, FGF21, RP4-771M4.2, RP3-422G23.4, RET, TENM3, MC4R, DBX1, SYN2, TRIT1, SLC45A2, BHLHE22, MAP6D1, KCTD16, SLCO5A1, EMX1, CDHR1, KLHL13, RP11-98H4.4, RP11-551G24.2, GRIA2, WNK3, DCX,
RP11-1379J22.7, FAM133A, BARX1, PIANP, BNIP3P10, EPHB1, RP11-471M2.4, TMEM121B, CSRNP3, FGF14, CTXN2, PAGE2, NUP210, NETO1, SEH1L, SEPTIN3, RAB39A, AFM, ABHD17AP8, SCG2, IGHVII-33-1, CBFA2T2, OR51E1, RP11-810K23.6, CBLN1,
CDCA8, RP11-593F5.1, CBX5, CRMP1, OR52L1, FTH1P14, KHDRBS3, ZIC2, CNTN5, GRIP1, MINAR1, CCDC3, MARCHF11, FOXN4, ERICH5, CA8, RP11-315O8.1, KLHL41, OR5BH1P, SCN3A, ADD2, CCNA1, FXR1, RP11-313C15.2, VDAC1P13,
DGKB, DACH2, TMEM179, KCNB2, HOXD13, TOPBP1, OR52E5, TRAPPC13P1, ACAA2, ZMAT4, HOMER2P2, PHF8, TMEM178B, PPM1E, TCERG1L, AC138647.1, RP11-244B22.7, RPRD1A, CEL, UNC13A, HCN4, CNTNAP5, MTCO1P49, RP11-665C14.1, RP3-403A15.5,
RP11-328J14.2, RP3-344J20.3, RP11-812D23.1, MEAF6, GPR12, ZNF24, BTBD3, CCDC92B, RALYL, LONRF2, MYO3A, TPTE, SBK1, SLC38A3, KCNG3, SLC29A1, FTLP16, CFHR4, TOX3, RP11-132E11.3, GRM8, TENM1, SEZ6L, ADAM22, SOWAHA
